Organism: Homo sapiens
Source: ChEA3 tissue library, all tissues
Content: genes co-expressed with the factor in samples of this tissue

Co-expressed genes (300):
HSBP1, MAP2K6, SNRPGP14, POT1, TRBV4-3, RP11-12A20.4, GOLGA2P2Y, MED19, LAMTOR5, MRPS26, PAICSP4, TRAV17, RP11-182J1.14, GADD45GIP1, TIMM13, RAD9A, CLEC4GP1, UQCRQ, RP4-614C10.1, AC116050.1, COX6A1, CSMD3, POLR2F, AC025335.1, LSMEM2,
NDUFS6, RP11-364B6.2, NDUFS8, NOX1, TIMM8B, BOLA2, ACVR2B, KRT18P58, NSMCE3, CHMP4A, KIAA0408, SELENOH, TIMM29, NDUFA2, TEX264, AURKAIP1, C19orf25, ATP6V1F, NDUFB5, TERF2IP, NDUFA11, ANAPC11, CENPW, NDUFA12, UQCC3,
TRMT112, UQCR11, NUDT22, MRPL36, DUS2, ZBTB17, NDUFB2, ELOB, RNASEK-C17orf49, MRPL27, IL17A, EXD3, COX5B, CHCHD1, ATP6V0B, RP3-412A9.15, FMC1, UQCR10, POLR2L, TRBV4-2, TRBV30, EMG1, POMGNT2, STRA13, PET100,
ZNF593, UQCC2, MRPL52, NDUFAB1, PSMD7, NBR2, TIMM22, RP3-461F17.3, POP7, NDUFA6, EMX1, MIF, VMA22, LSM7, MAD2L1BP, COX7A2, NDUFS5, ATP5IF1, RP11-228M15.1, EMC8, SPAG7, LRRC37A5P, CCNB1IP1P1, RP11-73E6.2, SNRPD2,
KRT18P19, MMACHC, RPUSD3, TMEM9, CTC-260F20.3, DNLZ, ATOX1, TEN1, DTYMK, MRPL55, SLIRP, CTD-2192J16.22, DGCR6L, RPL36, AIFM1, RPP21, PAFAH1B3, COXFA4, AMPH, TMED1, MRPL21, FOXH1, MRPS22, NDUFB6, MRPL16,
MRPS18B, AC003989.3, C1D, NDUFV2, LPAR2, MZT2A, MRPL51, CIMIP2A, COX7A2L, RPS19, DAQB-143M3.10, MYL6B, EIF5AL1, SMDT1, RPS3AP3, RPS15, CCL4L2, COMMD5, ATP5MF, IL26, MTLN, XXBAC-BCX105D18.9, MXD3, TMA7, TRAF6,
IMP3, PUSL1, TMEM223, RP11-686D22.10, PARK7, RP13-16H11.9, GAL3ST3, NAXE, MEA1, BATF, TMEM258, RRP7A, MRPS15, PPT2-EGFL8, AKR1A1, ESS2, COX8A, SF3B5, COX5A, CCDC152, KRTCAP2, SNRNP25, PIGBOS1, DCP1A, EDF1,
COA3, CHCHD2, CCL3L3, CDC26, THAP7, RP11-81A1.3, TRAM1L1, NDUFB8, ALKAL1, ATP5PF, IGFLR1, MRPL11, SMUG1, COMMD4, MALSU1, PTCD1, LSM3, HIGD2A, NMU, PAM16, ZNF462, CH17-270A2.2, FDX2, CIAO2B, OR8B5P,
TRAJ20, NOP10, OXLD1, TPRA1, RP11-963H1.1, NDUFA1, MRPL34, UBE2L3, RP11-262H14.5, AAMDC, TGFBR3L, NDUFB10, TOMM5, IL22, TRAPPC2L, NDUFA13, MRPL41, PHPT1, SNRPC, GS1-304P7.2, SERF2, SNU13, POLR2I, ZCCHC4, DEAF1,
RHBDD3, IL10, CNOT9, IGHVII-44-2, TMEM147, SNRPG, PDZD11, PIN4, ELOF1, SNRPF, MRPL40, SLC25A5P3, NDUFC1, P2RY11, GATD3, RPL17-C18orf32, ROMO1, PPIE, DGUOK, GPN3, SRR, ATP5MG, OTOA, RPL21P132, ECI1,
CISD2, SPPL3, TMEM128, C11orf98, SLC22A11, SMIM26, VPS72, DBIL5P2, PSMD8, SSBP1, MRPL14, PLPP1, OAZ1, YWHAZP5, AARSD1, YIF1B, TRAV3, MRPL22, COX6B1, GOLGA8CP, APOBEC3D, WDR77, RBFOX2, HSCB, PSMG3,
ZNF713, COA6, MED11, POLR2J, VBP1, PDCD5, MRPL20, PARP4P3, MRPS18C, POLR2E, LRMDA, TXN2, ATP5MC1, MRPL54, COX7B, APRT, SNRPA1, MANBAL, TOMM6, PSMB6, NXPH1, TMEM130, TOP1MT, STOML1, ZSCAN26

Transcription factor: THAP3 (THAP domain containing 3)
